Gene set: BRL-15572
Species: Homo sapiens
Database: Harmonizome dataset DGIdb Drug Targets 2026
Link: https://dgidb.org/results?searchType=drug&searchTerms=BRL-15572
Set type: drug
Association: protein-drug associations by data aggregation and curation
Measurement: association by data aggregation

Genes (9):
- HTR1F (5-hydroxytryptamine receptor 1F)
- HTR1E (5-hydroxytryptamine receptor 1E)
- HTR6 (5-hydroxytryptamine receptor 6)
- HTR1D (5-hydroxytryptamine receptor 1D)
- HTR1B (5-hydroxytryptamine receptor 1B)
- HTR2B (5-hydroxytryptamine receptor 2B)
- HTR2C (5-hydroxytryptamine receptor 2C)
- HTR1A (5-hydroxytryptamine receptor 1A)
- HTR2A (5-hydroxytryptamine receptor 2A)
